microRNA set: RP11-259K5.2
Species: Homo sapiens
Database: miEAA, NPInter mature

microRNAs (4):
hsa-miR-141-3p, hsa-miR-186-3p, hsa-miR-200a-5p, hsa-miR-6835-3p
